telomere capping
Caenorhabditis elegans, Gene Ontology annotations

A process in which telomeres are protected from degradation and fusion, thereby ensuring chromosome stability by protecting the ends from both degradation and from being recognized as damaged DNA. May be mediated by specific single- or double-stranded telomeric DNA binding proteins.

Identifier: GO:0016233
Synonyms: telomere end protection
Parent terms: is a telomere maintenance
Aspect: biological process
Evidence codes: NAS non-traceable author statement

Genes annotated directly (1):
- ceh-37 (Homeobox domain-containing protein;Homeobox protein ceh-37): involved in, NAS PMID:12711598
